Organism: Homo sapiens
Source: miEAA, miRTarBase mature

microRNAs (4):
hsa-miR-93-5p hsa-miR-1296-5p hsa-miR-25-3p hsa-miR-361-5p

microRNA set: DCTN1
